Organism: Homo sapiens
Source: miEAA, GO Annotations indirect mature

microRNAs (2):
hsa-miR-21-5p hsa-miR-7-5p

microRNA set: lateral loop (GO:0043219)
